Curated Gene Ontology annotations of one organism
Evidence codes: EXP inferred from experiment; ISS sequence or structural similarity

host cell plasma membrane (cellular component, GO:0020002)
- gag (Gag polyprotein): located in, ISS
- env (Envelope glycoprotein gp160): located in, ISS

virion membrane (cellular component, GO:0055036)
- gag: located in, ISS

adhesion of symbiont to host cell surface via host glycoprotein (biological process, GO:0141025)
- env: involved in, EXP PMID:30935048

clathrin-dependent endocytosis of virus by host cell (biological process, GO:0075512)
- env: involved in, ISS

fusion of virus membrane with host plasma membrane (biological process, GO:0019064)
- env: involved in, ISS

viral protein processing (biological process, GO:0019082)
- env: involved in, ISS

virion attachment to host cell (biological process, GO:0019062)
- env: involved in, ISS

Organism: HIV-1 M:C_92BR025
